negative regulation of response to oxidative stress
Sus scrofa, Gene Ontology annotations

Any process that stops, prevents or reduces the frequency, rate or extent of response to oxidative stress.

Identifier: GO:1902883
Synonyms: down regulation of response to oxidative stress; down-regulation of response to oxidative stress; downregulation of response to oxidative stress
Parent terms: is a negative regulation of response to stimulus; is a regulation of response to oxidative stress
Regulates: negatively regulates response to oxidative stress
Aspect: biological process
Evidence codes: IEA electronic annotation

Genes annotated directly: involved in, IEA (4):
GGT7, KEAP1, RBX1, USP25
